Siderosis
Homo sapiens, Enrichr library Rare Diseases GeneRIF ARCHS4 Predictions

Set type: genes associated with a disease
Resource: https://www.ncbi.nlm.nih.gov/gene/about-generif

Genes (200):
TREML1, CRYL1, GSTO1, MMP19, FTL, LILRB2, XXBAC-BPG116M5.17, TMEM127, SELENOP, HNF4A, CXCL16, HBM, ICAM1, FCGRT, MAN2B1, APOL2, LIMS1, SLAMF7, CCL15-CCL14, TAP1, NR1H3, HBA1, ERMAP, MMP9, AQP9,
PRKCD, SIGLEC1, A1CF, HPS1, PTGS1, SUSD6, NCOA4, GFI1B, USP12, FAXDC2, CCRL2, TMEM140, GK, LILRB5, ADIPOR1, BLVRB, MPIG6B, ADAMDEC1, FERMT3, MAX, EPB42, MFSD1, CTSL, TOM1, GYPC,
OASL, MAPK13, IFI35, RHOG, PTCRA, TRAF1, IRAK2, ACSL1, AKAP19, LGMN, CD84, SLC2A6, STOM, CD4, MPP1, CTSZ, CREG1, IL13RA1, OSCAR, ANPEP, ADGRE2, KMO, GGTA1P, SLCO2B1, COXFA4L3,
CTSD, SLC43A2, DAPP1, SIGLEC9, IL10RB, TBXAS1, GBP2, PLAUR, TAL1, DRAM1, SLFN14, CD274, BCL2L1, NEURL3, OAZ1, XK, FCER1G, SOD2, NINJ1, NAPA, TMEM176A, SMIM5, SLC15A3, IL15RA, IFNGR2,
GPR84, TNFRSF14, PFKFB3, ACAA1, SLC7A7, CEBPB, TSPO2, CCR5, EHD1, RNF19B, HCK, PLEKHO2, TNIP1, CCL3L3, IL27, OSBP2, MGAT1, MARCHF2, CD163, SQOR, AHSP, ARPC1B, GM2A, CD68, HGD,
SPHK1, IL10, CFB, HBQ1, LAMP1, ASAH1, TNFAIP2, BCL3, PSTPIP2, TNFRSF1B, TRIM10, C1QC, CD14, MOB3C, NPL, GRN, EMILIN2, PSAP, VSIG4, CYP27A1, NUCB1, PCGF5, CXCL3, SOCS3, AMPD3,
APOC1, STK40, LACTB, SRC, C1QA, ZC3H12A, DMTN, ADORA2A, RILP, PIK3R5, CD40, ANK1, SMOX, ENTPD5, ACSL5, TSPAN33, CTSB, STXBP2, TLR2, TANGO2, CCL3, IER3, STX11, CASP5, C3AR1,
RGS10, IL1RN, MSC, TMBIM1, TYMP, ACP5, LGALS9, TPP1, CTSA, C1QB, VNN1, RAB7B, CAVIN2, PILRA, MAP2K3, IFI30, OR2W3, DHX58, NPC2, SMIM3, C2, LILRB4, HEXB, GMPR, RUFY1
